Pelizaeus-Merzbacher disease
Homo sapiens, Enrichr library Rare Diseases AutoRIF Gene Lists

Set type: genes associated with a disease
Resource: https://amp.pharm.mssm.edu/geneshot/

Genes (119):
ABR AIDA AIMP1 ANG APP AQP4 ARSA ASPA ATF3 ATRN BAX BCL2 BTK CASP12 CAST CCL3 CCR1 CD68 CDK5 CFTR CNP COIL COL4A5 CRP DDIT3
DICER1 DROSHA ERCC2 ERG GAL GALC GAPDH GFAP GJA1 GJB1 GJC2 GLA GLB1 GLRA4 GLS GPM6A GPM6B GUSB HEXA HEXB HFE HSPD1 HYCC1 IL1RAPL2 INS
KCNT1 KCTD16 KDELR1 KLF4 KY L1CAM LMNA LMNB1 MAG MAL MARS1 MBP MCC MCOLN1 MECP2 MMUT MOG MORF4L2 MPG MPZ MSC MTR MYC MYT1 NIPBL
NMS NPAS4 NXF2 NXF3 NXF5 OLIG1 OLIG2 PEX7 PGD PGRMC1 PLLP PLP1 PLP2 PML PMP22 POLR3A POLR3B POMC POR PRKN PTER RAB9B RARS1 SLC16A2 SLC17A5
SLC5A3 SMC1A SMC3 SOX10 SOX2 SRY STAR STRADA TCF3 TERT TG TNF TP53 TTK TUBB4A XBP1 XG YY1 ZNF202
